GeneRIF Biological Term Annotations
Organism: Homo sapiens
Source: Harmonizome
Statements describing functions of genes distilled from biomedical publications

hkv15: DLG1, KCNA5
antigencoupled: CDKN1A, CUL4A, DDB1, DTL
ll37hcap18: CAMP, DEFB4A
alfy: SQSTM1, WDFY3
diseaseand: IFNL2, LRRK2, SORCS1
northafrican: ABCB1, CNBP, DGUOK, SMPD1
t9t11cla: ABCG1, SREBF1
c53lzap: CDK5RAP3, DDRGK1
rs5355t: F7, SELE
etohexokinase: KHK, SLC2A2, SLC2A5
emulsions: APOA1, APOE, CCK
gymnastics: ACE, AGTR1
disruptin: SMAD6, SMAD7
rs4085613: LCE3B, LCE3C
pspa: CXCL8, LTF
hbeagnegative: GOLM1, IFNL3, LOC100128356
serumshocked: BHLHE41, CYP2D6, CYP3A4
cep192: CEP152, CEP192, CYLD, EGLN2, PLK4
  centrosomal protein 192kDa.  (NCBI Entrez Gene Database, 55125)
nondetermined: CCL5, CCR2, CCR5
responsereview: HMGB1, LAIR1
fgfrinduced: FRS2, SPRY2, SRC
cxcl17: CXCL17, ICAM2
caebv: IFNG, IL6, LAIR1, TNF
hsb1: CTSB, SHKBP1
apoli: APOL1, HPR
er6: CYP3A4, CYP3A7
wellbalanced: BECN1, CGAS, PLK1, PPARA, PPARG
ohio: FTO, SRGAP1
p53myc: MYC, TP53
vgll3: VGLL3, YAP1
  vestigial-like family member 3.  (NCBI Entrez Gene Database, 389136)
